Organism: Homo sapiens
Source: Gene Ontology annotations (part 2 of 9)
Aspect: cellular component
Further genes annotated only to more specific terms: 5567
Evidence codes: EXP inferred from experiment; HDA high-throughput direct assay; IBA biological aspect of ancestor; IC inferred by curator; IDA direct assay; IEA electronic annotation; IGI genetic interaction; IMP mutant phenotype; IPI physical interaction; ISO sequence orthology; ISS sequence or structural similarity; NAS non-traceable author statement; TAS traceable author statement

Genes annotated directly, continued:
- CCT2 (chaperonin containing TCP1 subunit 2): located in, EXP PMID:20080638; IEA
- CCT4: located in, EXP PMID:17081065; EXP PMID:20080638; IEA
- CCT5: located in, EXP PMID:20080638; IEA
- CCT6A: located in, TAS PMID:8034610; IEA
- CCT7: located in, TAS PMID:9819444; ISS; IEA
- CCT8: located in, EXP PMID:20080638; IDA PMID:25468996; IEA
- CD1D: located in, IDA PMID:19124746
- CD209: located in, NAS PMID:11337487
- CD22: located in, TAS (part of pro-B cell; part of precursor B cell) PMID:15240561
- CD247: located in, IDA PMID:11390434
- CD2AP: is active in, IBA | located in, TAS PMID:10339567; IEA
- CD2BP2: located in, TAS PMID:9843987; IEA
- CD34: located in, IDA (part of outer root sheath cell) PMID:7525669; IEA
- CD3D: located in, NAS PMID:1831653
- CD74: is active in, IBA | located in, IDA (part of stem cell) PMID:22952837; IDA (part of chondrocyte) PMID:24569872
- CD96: located in, IDA PMID:17847009
- CD99 (CD99 molecule (Xg blood group)): located in, TAS PMID:2479542
- CDADC1: is active in, IBA | located in, IMP PMID:26945630; IEA
- CDAN1: located in, IDA PMID:22407294; IEA
- CDC123: is active in, IBA | located in, IDA PMID:10942595; ISS; IEA
- CDC37: located in, IDA; IEA
- CDC42 (cell division cycle 42): located in, IDA PMID:11260256; IEA
- CDC42BPG: is active in, IBA | located in, EXP PMID:15194684; IEA
- CDC42EP2: is active in, IBA | located in, IDA PMID:11035016; IEA
- CDC42EP5: is active in, IBA | located in, IDA PMID:11035016; IEA
- CDC5L: located in, IEA | part of, IDA PMID:9038199
- CDC6: located in, TAS PMID:9566895; IEA
- CDC7: is active in, IBA | located in, IDA PMID:9250678
- CDCA5: located in, ISS (existence overlaps mitotic anaphase; existence overlaps mitotic metaphase); IEA
- CDCA7: located in, EXP PMID:23166294; IEA
- CDCA8: located in, EXP PMID:18946085; IEA
- CDH1: is active in, IBA | located in, IDA PMID:22294297; IEA
- CDH13: located in, IDA PMID:10737605; ISS; IEA
- CDH2 (cadherin 2): is active in, IBA | located in, IDA PMID:22467863
- CDIN1: is active in, IBA | located in, IDA PMID:31191338; IEA
- CDK1: located in, ISS; IEA | part of, IDA PMID:15767402
- CDK11A: located in, EXP PMID:8195233; IEA
- CDK11B (cyclin dependent kinase 11B): located in, TAS PMID:8195233; IEA
- CDK14: is active in, IBA | located in, TAS PMID:9202329; IEA
- CDK16: is active in, IBA | located in, IDA PMID:22798068; IEA
- CDK19: located in, EXP PMID:32330417; IEA
- CDK2: is active in, IBA | located in, IDA PMID:10767298; IEA
- CDK2AP2 (cyclin dependent kinase 2 associated protein 2): is active in, IBA | located in, EXP PMID:10082655; ISS; IEA
- CDK4: is active in, IBA | located in, EXP PMID:18827403; IEA
- CDK5 (cyclin dependent kinase 5): is active in, IBA | located in, EXP PMID:12691662; ISS; ISS (part of brain); IEA
- CDK5R2: is active in, IBA | located in, ISS (part of brain); IEA
- CDK5RAP2: located in, IDA PMID:17959831; IDA PMID:19282672; IDA PMID:19553473; IEA
- CDK5RAP3: located in, IDA PMID:15790566; IDA PMID:16173922; IDA PMID:19223857; IDA PMID:20531390; 1 more
- CDK6: is active in, IBA | located in, IDA PMID:14985467; IEA
- CDK7: is active in, IBA | located in, EXP PMID:15695176; IEA
- CDKN1A: located in, EXP PMID:11463845; ISS; IEA
- CDKN1B: is active in, IBA | located in, IDA PMID:12093740; IEA
- CDKN1C (cyclin dependent kinase inhibitor 1C): is active in, IBA | located in, IDA PMID:16943770
- CDKN2A (cyclin dependent kinase inhibitor 2A): is active in, IBA | located in, IDA PMID:16243918; IEA
- CDKN2B: is active in, IBA | located in, IDA PMID:16943770; IDA PMID:9230210; IEA
- CDKN2C: is active in, IBA | located in, IDA PMID:11800646
- CDKN2D: located in, IDA PMID:15750620; IEA
- CEBPB: located in, EXP PMID:9374525; IEA
- CELF3: is active in, IBA | located in, IDA PMID:17725984; IEA
- CELF6: is active in, IBA | located in, NAS PMID:14761971; IEA
- CEMIP (cell migration inducing hyaluronidase 1): located in, IMP PMID:14577002; IDA PMID:16157444; IDA (part of fibroblast of dermis) PMID:23509262; IDA PMID:23990668; 1 more
- CEMP1: located in, EXP PMID:16263347; IDA PMID:21465469; IEA
- CENPF: located in, IDA PMID:12974617
- CEP112: located in, EXP PMID:39349455; IEA
- CEP290: located in, IDA PMID:14654843
- CEP295: located in, IDA PMID:20844083
- CEP55: located in, EXP PMID:28264986; IEA
- CERK: located in, EXP PMID:19168031
- CERKL: is active in, IBA | located in, IDA PMID:19158957; IDA PMID:19501188; IEA
- CERT1: located in, EXP PMID:16895911; IEA
- CES1 (carboxylesterase 1): located in, IDA PMID:16024911; IEA
- CFAP276: located in, IDA PMID:31199454; IEA
- CFAP298: located in, EXP PMID:29601588; IEA
- CFAP36: located in, NAS PMID:19680650; IEA
- CFAP410: located in, IDA PMID:21834987; IDA PMID:26290490; IEA
- CFAP418: is active in, IBA | located in, IDA PMID:22177090; ISS; IEA
- CFAP52: located in, EXP PMID:15967112; IEA
- CFAP65: is active in, IBA | located in, IDA PMID:31413122; IEA
- CFAP69: located in, IDA PMID:29606301
- CFAP74: located in, IMP PMID:34999892
- CFAP91: located in, EXP PMID:12223483; EXP PMID:15863901; IEA
- CFAP95: located in, IDA PMID:28345668; IEA
- CFL1: is active in, IBA | located in, TAS PMID:16130169; IDA PMID:25556234; IEA
- CFLAR: is active in, IBA | located in, IDA PMID:18073330; IEA
- CFTR: located in, IDA PMID:18570918
- CGAS: is active in, IDA PMID:23258413
- CHAF1B: located in, NAS PMID:9614144; IEA
- CHAT: is active in, IBA | located in, TAS PMID:10861222
- CHCHD3: located in, EXP PMID:22567091; IEA
- CHD1: located in, ISS; IEA | part of, IDA PMID:22046413
- CHD3: located in, IDA PMID:17626165
- CHD4: located in, IDA PMID:17626165
- CHD9: located in, EXP PMID:16095617; IEA
- CHEK1: located in, EXP PMID:12676962; IDA PMID:26296656; IEA
- CHERP: located in, IDA PMID:10794731; IDA PMID:12656674; EXP PMID:8010949; IEA
- CHIA: located in, NAS PMID:10548734; ISS; IEA
- CHMP2B: located in, IDA PMID:24878737; IDA PMID:25468996
- CHMP4A: located in, IDA (part of neuron) PMID:21975012; IDA PMID:24878737
- CHMP4B: located in, IDA PMID:17701905; IDA (part of neuron) PMID:21975012
- CHMP7: located in, EXP PMID:16856878; IEA
- CHODL: is active in, IBA | located in, EXP PMID:12621022; IDA PMID:22042635; IEA
- CHP2 (calcineurin like EF-hand protein 2): located in, IDA PMID:21392185; IEA
- CHUK: is active in, IBA | located in, EXP PMID:12789342; IDA PMID:30341167; TAS PMID:9252186; IEA
- CIAO1: located in, IDA PMID:23585563; NAS PMID:23585563; NAS PMID:32222833; IEA
- CIAO2A: located in, EXP PMID:22683786; NAS PMID:32222833; IEA
- CIAO2B: located in, IDA PMID:20797633; NAS PMID:23585563
- CIAO3: located in, NAS PMID:23585563; NAS PMID:32222833
- CIAPIN1: is active in, IBA | located in, IDA PMID:16957168; EXP PMID:29848660; IEA; ISS PMID:14970183
- CIB1: is active in, IBA | located in, IMP PMID:10366599; IDA PMID:11756406; IDA PMID:19854831; IDA PMID:20639889; 2 more
- CIBAR1 (CBY1 interacting BAR domain containing 1): located in, IDA PMID:27528616; IDA PMID:30404948; IEA
- CIDEA: located in, IEA; ISS PMID:17080483
- CILK1: is active in, IBA | located in, EXP PMID:15988018; IEA
- CIP2A (cellular inhibitor of PP2A): located in, IDA; EXP PMID:12118381; EXP PMID:35842428; IEA
- CIRBP: located in, IDA PMID:11574538; ISS; IEA
- CITED1: located in, IDA PMID:16864582; IDA PMID:17710162; IEA
- CITED2: located in, IMP PMID:12586840
- CITED4: located in, EXP PMID:11744733; EXP PMID:15342390; IEA
- CKAP5: located in, IDA PMID:15703215
- CLASP2: located in, NAS PMID:11290329
- CLEC11A: located in, EXP PMID:11803813; IEA
- CLEC3B: located in, IDA (part of islet of Langerhans) PMID:15848710; IDA (part of primary neuron (sensu Teleostei); part of Purkinje cell; part of basket cell) PMID:15901484; IDA PMID:7798325
- CLEC4M: located in, NAS PMID:11337487
- CLEC7A (C-type lectin domain containing 7A): located in, IDA (part of keratinocyte) PMID:24721111; IEA
- CLIC1: is active in, IBA | located in, IDA PMID:10793131; EXP PMID:11551966; EXP PMID:12681486; HDA PMID:16791210; 2 more
- CLIC2: is active in, IBA | located in, IDA PMID:15916532; TAS PMID:16130169; IEA
- CLIC3: is active in, IBA | located in, IDA PMID:9880541; IEA
- CLIC4: is active in, IBA | located in, IDA PMID:10793131; IDA PMID:14569596
- CLN3: located in, IDA PMID:10191116
- CLNK: is active in, IBA | located in, IMP PMID:26009488; IEA
- CLTRN: located in, IDA PMID:16330323
- CLU: located in, EXP PMID:12551933; IDA PMID:17689225; EXP PMID:19137541; EXP PMID:20068069; 6 more
- CLUH: is active in, IBA | located in, IDA PMID:25349259; IEA
- CMAHP: is active in, IBA | located in, IDA PMID:19890979; IEA
- CMIP: located in, EXP PMID:12939343; IEA
- CMPK1: is active in, IBA | located in, TAS PMID:10462544; EXP PMID:11912132; IEA
- CMTR2: is active in, IBA | located in, IDA PMID:21310715; IEA
- CNBP: is active in, IBA | located in, EXP PMID:28329689; IEA
- CNDP2: located in, EXP PMID:12473676; EXP PMID:17121880
- CNEP1R1: is active in, IBA | located in, IDA PMID:22134922; IEA
- CNKSR3: located in, EXP PMID:22851176; IEA
- CNOT12: located in, IDA PMID:11854288
- CNOT2: located in, IDA PMID:21299754; IEA
- CNOT6L: located in, EXP PMID:17452450; IDA PMID:21233283; IEA
- CNOT7: is active in, IDA PMID:31439799 | located in, IMP PMID:23386060; IEA
- CNP: is active in, IBA | located in, IDA PMID:12379507; IEA
- CNRIP1: located in, IDA PMID:17895407
- CNTLN: located in, IDA PMID:24554434
- COLEC10: located in, IDA PMID:10224141; IEA
- COMMD1: located in, IDA PMID:14685266; IEA
- COMMD10: located in, EXP PMID:21778237; IEA
- COMMD2: located in, EXP PMID:21778237; IEA
- COMMD3: located in, EXP PMID:21778237; IEA
- COMMD4: located in, IDA; EXP PMID:21778237; IEA
- COMMD5: located in, EXP PMID:21778237; IEA
- COMMD8: located in, EXP PMID:21778237; IEA
- COMT (catechol-O-methyltransferase): located in, EXP PMID:11559542; IEA
- COP1: is active in, IC PMID:39920308 | located in, IEA
- COPA: located in, IDA PMID:9115636; IEA
- COPS2: located in, IDA PMID:24421388; IDA PMID:9535219; IEA
- COPS3: located in, IDA PMID:24421388; IDA PMID:28891468; TAS PMID:9535219; IEA
- COPS4: located in, IDA PMID:24421388; EXP PMID:9535219; IEA
- COPS5: is active in, IBA | located in, IDA PMID:16300740; IDA PMID:17050680; IDA PMID:24421388
- COPS6: located in, IDA PMID:24421388; EXP PMID:9535219; IEA
- COPS7A: located in, IDA PMID:24421388; IEA
- COPS8 (COP9 signalosome subunit 8): located in, IDA PMID:24421388; IEA
- COPS9: located in, IDA PMID:26456823; IEA
- CORO1A (coronin 1A): located in, IDA (part of microglial cell) PMID:17341475
- CORO1B: located in, IDA (part of endothelial cell) PMID:23667561; IDA PMID:25468996
- COTL1: located in, EXP PMID:11583571; IEA
- COX17: located in, IDA PMID:19393246; TAS PMID:9050918; IEA
- CPAP: located in, IDA PMID:12198240; IDA PMID:22020124
- CPEB1: is active in, IBA | located in, EXP PMID:18923137; IDA PMID:28383716; ISS; IEA
- CPEB2: is active in, IBA | located in, IDA PMID:20639532; IEA
- CPEB3: is active in, IBA | located in, IDA PMID:20639532; IDA PMID:22730302; ISS; IEA
- CPEB4: is active in, IBA | located in, IDA PMID:20639532; ISS; IEA
- CPNE1: located in, EXP PMID:12949241; EXP PMID:18212740; IDA PMID:21087455; IDA PMID:25450385; 1 more
- CPNE3: located in, NAS PMID:11041869; EXP PMID:12949241; IDA PMID:20010870; IDA PMID:21087455; 1 more
- CPNE7: located in, IDA PMID:21087455; IEA
- CPQ: located in, IDA PMID:10206990; IEA
- CPSF6: located in, IDA PMID:19864460; IDA PMID:30916345; IEA
- CPSF7: located in, IDA PMID:19864460; IEA
- CRABP2: located in, IDA PMID:15866176; IEA
- CRACR2A: located in, IDA PMID:20418871; EXP PMID:30814157; IDA PMID:30814157; EXP PMID:31092558; 2 more
- CRBN: located in, IDA PMID:20223979; IEA
- CREB3: located in, IMP PMID:10623756; IMP PMID:10675342; IDA PMID:18391022; EXP PMID:19779205; 3 more
- CREBBP: is active in, IDA PMID:35675826 | located in, IDA PMID:12929931; EXP PMID:15023334; TAS PMID:7913207; IEA
- CREBRF: located in, IDA PMID:18391022
- CRIP1: located in, IDA (part of keratinocyte; existence overlaps immune response) PMID:20415737; IDA (part of intestine) PMID:9126610; IDA (part of prostate gland stroma) PMID:9507743
- CRK: is active in, IBA | located in, IDA PMID:11870224; IEA
- CRLF3: located in, IDA PMID:19427400; IEA
- CRMP1 (collapsin response mediator protein 1): located in, EXP PMID:11562390; IEA
- CRNN: located in, TAS PMID:14967811; IDA PMID:15854041; EXP PMID:16640557; IEA
- CRTC1: is active in, IBA | located in, EXP PMID:15589160; IEA
- CRTC2: is active in, IBA | located in, EXP PMID:15589160; IEA; ISS
- CRTC3: is active in, IBA | located in, EXP PMID:15589160; EXP PMID:16817901; EXP PMID:30611118; IEA
- CRYAA (crystallin alpha A): is active in, IBA | located in, EXP PMID:14512969; IDA PMID:14752512; IDA PMID:19464326; IDA PMID:19503744; 4 more
- CRYAB (crystallin alpha B): is active in, IBA | located in, IDA; IDA PMID:14752512; IDA PMID:19464326; IDA PMID:20587334; 2 more
- CRYGC: located in, IDA PMID:16303126
- CRYM: is active in, IBA | located in, IDA PMID:12471561; IDA PMID:12590647; IEA
- CSE1L (chromosome segregation 1 like): located in, TAS PMID:9323134; IEA
- CSK: located in, TAS PMID:8890164; ISS; IEA
- CSNK1A1: is active in, IBA | located in, EXP PMID:1409656; IEA
- CSNK1E: is active in, IBA | located in, IDA PMID:17244647; IEA
- CSNK1G2: is active in, IBA | located in, EXP PMID:26481050; IEA
- CSNK2B: is active in, IBA | located in, IDA PMID:19233263
- CST11: is active in, IBA | located in, IMP (part of caput epididymis; part of cauda epididymis; part of efferent duct) PMID:12072414
- CSTA: located in, IDA PMID:21944047; IEA
- CSTB (cystatin B): located in, IDA PMID:11139332; IEA
- CT55: located in, IDA PMID:36481789; IEA
- CTAG1A: located in, IDA; IDA PMID:31429579; IEA
- CTDNEP1: located in, IDA PMID:22134922; IEA
- CTNNA2: located in, IDA PMID:16182284; IEA
- CTNNB1: is active in, IBA | located in, IDA PMID:11793365; IDA PMID:12138115; IDA PMID:12937339; IDA PMID:12970740; 11 more | part of, IDA PMID:7806582
- CTNNBIP1: located in, IDA PMID:19569129; IEA
- CTNND1: is active in, IDA PMID:21998202; IBA | located in, EXP PMID:11896187; IDA PMID:17047063; IEA
- CTNND2: is active in, IBA | located in, TAS PMID:9342840
- CTPS1: is active in, IBA | located in, IDA PMID:24503052
- CTPS2: is active in, IBA | located in, IDA PMID:24503052
- CTTN (cortactin): located in, IDA PMID:10760273; IDA (part of smooth muscle cell) PMID:24700464; ISS; IEA
- CUL1: is active in, IC PMID:11961546
- CUL3: is active in, IDA (part of adipocyte) PMID:27708159; IDA PMID:27708159 | located in, IDA PMID:28395323; IEA
- CUL4A (cullin 4A): is active in, IDA (part of spermatocyte) PMID:34065512; IDA (part of activated CD4-positive, alpha-beta T cell) PMID:34065512
- CUL5: is active in, NAS PMID:26598620; NAS PMID:33999101; NAS PMID:35512830
- CUL7: located in, IDA PMID:24793695; IEA
- CUTC: located in, IDA PMID:16182249; IEA
- CXADR: part of, IDA PMID:22003382
- CXCR3: located in, TAS PMID:10903743
- CXCR4: located in, TAS PMID:10415069
- CXXC4: located in, IDA PMID:11113207; ISS; IEA
- CYB5R3: located in, TAS PMID:9207238; EXP PMID:9639531; IEA
- CYFIP2 (cytoplasmic FMR1 interacting protein 2): located in, EXP PMID:10449408; IDA PMID:11438699; EXP PMID:17245118; IEA
- CYGB: is active in, IDA PMID:34930834 | located in, IDA PMID:14660570; IEA
- CYLD (CYLD lysine 63 deubiquitinase): located in, EXP PMID:18313383; EXP PMID:32185393; IEA
- CYP26B1: located in, IDA (part of Leydig cell; part of spermatocyte; part of peritubular myoid cell) PMID:22899867
- CYP27B1: located in, IDA PMID:15589699; IDA PMID:16720713
- CYP2D7: is active in, IBA | located in, IDA PMID:15051713; IEA
- CYP3A4: located in, IDA PMID:18446064
- CYP4A11: located in, IDA (part of metanephric proximal tubule) PMID:10660572
- CYP4F2: located in, IDA (part of metanephric proximal tubule) PMID:10660572
- CYREN: located in, IDA PMID:24610814; IEA
- CYTH1: located in, IDA PMID:12606567
- CYTH2: located in, IDA PMID:17398095; IEA
- CYTIP: located in, IDA PMID:12606567; IEA
- DAB1: is active in, ISS; IBA; IEA | located in, ISS; IEA
- DAB2IP: located in, IDA PMID:15310755; IDA PMID:19948740; IDA PMID:29156729; IEA
- DACT1: is active in, IBA | located in, IDA PMID:16446366; IDA PMID:18936100; IDA PMID:22610794; IEA
- DAG1: located in, IDA PMID:18764929
- DAO: located in, IDA PMID:17880399
- DAPK1: is active in, IBA | located in, IDA PMID:12730201; IEA
- DAPK2: is active in, IBA | located in, IDA PMID:10376525; IDA PMID:10629061; IEA
- DAPK3: is active in, IBA | located in, EXP PMID:15367680; EXP PMID:15611134; EXP PMID:17126281; EXP PMID:17953487; 2 more
- DARS1: located in, NAS PMID:32644155; TAS PMID:8449960; IEA
- DAXX: located in, EXP PMID:11495919; EXP PMID:11842083; EXP PMID:12968034; EXP PMID:9407001; 1 more
- DAZ1: is active in, IBA | located in, IDA PMID:15081113; IDA PMID:31429579; IEA
- DAZ2: is active in, IBA | located in, IDA PMID:31429579; IEA
- DAZ3: is active in, IBA | located in, IDA PMID:31429579; IEA
- DAZ4: is active in, IBA | located in, IDA PMID:31429579; IEA
- DAZAP2: located in, EXP PMID:17935665; IDA PMID:17984221; IDA PMID:19304756; EXP PMID:22070932; 2 more
- DAZL: is active in, IBA | located in, IDA PMID:31429579; TAS PMID:9288969; IEA
- DBF4B: located in, IDA PMID:15668232
- DBH: located in, TAS PMID:3443096
- DBN1: located in, NAS PMID:12009525; EXP PMID:20215400; IDA PMID:28966017; IDA (part of cerebellum) PMID:8838578; 1 more
- DBNL: located in, IDA PMID:25468996; ISS; IEA
- DCAF1: located in, EXP PMID:11223251; IEA
- DCAF12: is active in, IDA PMID:34065512 | located in, IDA PMID:18957058; IEA
- DCAF4L1: located in, IDA PMID:31429579; IEA
- DCAF7: located in, TAS PMID:9192870; IEA
- DCAF8: is active in, IBA | located in, IDA PMID:22500989; IEA
- DCANP1: located in, EXP PMID:20693543; IEA
- DCDC2: located in, IDA (part of hippocampal neuron) PMID:21698230; IDA PMID:27319779
- DCDC2C: located in, IDA PMID:28395323; IEA
- DCP1A: located in, IDA PMID:24965446; IEA
- DCP1B (decapping mRNA 1B): located in, EXP PMID:15067023; IEA
- DCPS: located in, IDA PMID:18441014; IEA
- DCTN1: located in, EXP PMID:17828277; TAS PMID:1828535; IDA (part of motor neuron) PMID:18305234; IEA
- DCTN3: located in, EXP PMID:9722614; IEA
- DCTN4: located in, TAS PMID:10671518
- DCUN1D1: is active in, IBA | located in, IMP PMID:26906416; IMP PMID:30587576; IEA
- DCUN1D2: is active in, IBA | located in, IMP PMID:19617556; IMP PMID:26906416; IEA
- DCUN1D3: is active in, IBA | located in, EXP PMID:18823379; IMP PMID:26906416; IEA
- DDAH2: located in, EXP PMID:33850055; IEA
- DDB1: located in, EXP PMID:10777491; EXP PMID:11673459; IDA PMID:18593899; IDA PMID:20223979; 2 more
- DDIT3: located in, IDA PMID:29083303; IEA | is active in, IBA
- DDIT4: located in, IDA PMID:12453409; IEA
- DDN: located in, IDA PMID:16464232; IEA
- DDRGK1: located in, TAS PMID:23675531
- DDT: located in, TAS PMID:8267597; IEA
- DDX1: located in, EXP PMID:20573827; NAS PMID:21311021; IDA PMID:24608264; IDA PMID:24965446; 1 more
- DDX10: located in, EXP PMID:32519665; EXP PMID:33657088; IEA
- DDX19B (DEAD-box helicase 19B): located in, TAS PMID:10428971; IEA
- DDX20: located in, TAS PMID:10601333; IEA
- DDX24: located in, EXP PMID:24204270; IEA
- DDX39A: colocalizes with, IDA PMID:21859714 | located in, EXP PMID:37949067; IEA
- DDX39B: colocalizes with, IDA PMID:21859714 | located in, IEA
- DDX3X: is active in, IDA PMID:18636090 | located in, IDA; IMP PMID:10074132; IDA PMID:10329544; EXP PMID:15507209; 20 more
- DDX3Y: located in, EXP PMID:15294876; IEA
- DDX4 (DEAD-box helicase 4): located in, IDA PMID:21421998; ISS; IEA
- DDX41: located in, EXP PMID:23222971; EXP PMID:25704810; EXP PMID:35613581; IEA
- DDX42: located in, IDA PMID:19377511; IEA
- DDX5: is active in, IBA | located in, EXP PMID:22034099; IEA
- DDX50: located in, EXP PMID:28181036; EXP PMID:35215908; IEA
- DDX6: located in, IDA PMID:26184334; IDA PMID:28216671; IEA
- DDX60: is active in, IBA | located in, IDA PMID:21791617; IEA
- DEAF1: located in, IDA PMID:19668219; IEA
- DEDD: located in, TAS PMID:9774341; ISS; IEA
- DEF6: is active in, IBA | located in, EXP PMID:15023524; IEA
- DENND6A: located in, IDA PMID:22595670; IEA
- DENR: is active in, IDA PMID:16982740; IBA | located in, IEA
- DEPP1: located in, EXP PMID:24530860; IDA PMID:25261981; IEA
- DERL1: located in, NAS PMID:16601695
- DES: located in, EXP PMID:25394388; IEA
- DESI1: located in, EXP PMID:29666234; IEA
- DGKB (diacylglycerol kinase beta): located in, EXP PMID:11719522; IEA
- DGKD: located in, IDA PMID:12200442; IEA
- DGKE: located in, IDA PMID:23542698; IEA
- DGKH: located in, IDA PMID:12810723; EXP PMID:19710016; IEA
- DGKI: located in, IDA PMID:9830018; IEA
- DGKQ: located in, IDA PMID:15632189; IDA PMID:23610160; IEA
- DGKZ: located in, TAS PMID:11309392
- DHRS2: located in, IDA PMID:11944995; IDA PMID:11997086
- DHX16: is active in, IDA PMID:35263596 | located in, IEA
- DHX30: is active in, IBA | located in, IDA PMID:29100085; IEA
- DHX33 (DEAH-box helicase 33): located in, IDA PMID:23871209; EXP PMID:26100019; IEA
- DHX35: located in, IDA PMID:39037956; IEA
- DHX36: is active in, IBA | located in, IDA PMID:14731398; IDA PMID:18279852; IDA PMID:18854321; IDA PMID:20696886; 1 more
- DHX37 (DEAH-box helicase 37): located in, IDA PMID:31337883; IEA
- DHX9: located in, IDA PMID:10198287; IDA PMID:10207077; IDA PMID:16375861; IDA PMID:16680162; 8 more
- DIAPH3: located in, EXP PMID:18755006; EXP PMID:19457867; ISS; IEA
- DIP2B: located in, IDA (part of endometrium) PMID:15531550
- DIS3: located in, EXP PMID:20531386; IEA
- DIS3L: located in, EXP PMID:20531386; EXP PMID:20531389; IEA
- DIS3L2: located in, IDA PMID:22306653; IDA PMID:23756462; IDA PMID:24141620; IEA
- DISC1: located in, EXP PMID:12506198; EXP PMID:15797709; IEA
- DISP3: is active in, IBA | located in, IDA PMID:25281927
- DIXDC1: located in, EXP PMID:16814745; IEA
- DKC1: located in, EXP PMID:21820037; IEA
- DLC1: located in, IDA PMID:16951145; IDA PMID:17888903; IEA
- DLEC1: is active in, IBA | located in, IDA PMID:10213508; IDA PMID:33144677; IEA
- DLG1: located in, EXP PMID:10859302; IDA PMID:17237226; IDA (part of smooth muscle cell) PMID:21615688; IEA
- DLG5: located in, TAS PMID:9738934
- DMAP1: located in, IDA PMID:15367675; IEA
- DMBT1: located in, IDA PMID:10485905
- DMWD: is active in, IBA | located in, NAS PMID:30466959; IDA PMID:33844468; IEA
- DNAAF1: located in, NAS PMID:19944405; IEA
- DNAAF11: is active in, IBA | located in, IDA (part of external nose; part of respiratory tract epithelial cell) PMID:23122589; IDA PMID:23527195; EXP PMID:33403504; IEA; 1 more
- DNAAF19: located in, ISS; IEA; ISS PMID:22581229
- DNAAF2: is active in, IBA | located in, IDA PMID:19052621; IEA
- DNAAF4: located in, EXP PMID:12954984; IDA PMID:16989952; IDA PMID:19423554; IDA PMID:23872636; 1 more
- DNAAF5: located in, IDA PMID:23040496; IDA PMID:25232951; IEA
- DNAAF6: is active in, IBA | located in, IDA PMID:28176794; ISS; IEA
- DNAAF8: located in, IDA PMID:31429579; IEA
- DNAH3: located in, IDA PMID:39503742; IEA
- DNAH5: located in, IDA PMID:29916806; IEA
- DNAI3: located in, IDA PMID:32128961; IEA
- DNAJA3: located in, IDA PMID:11679576
- DNAJB1: located in, IDA PMID:25468996; IEA
- DNAJB2: located in, EXP PMID:12754272; IDA PMID:12754272; EXP PMID:21625540; IDA PMID:21625540; 2 more
- DNAJB4: located in, EXP PMID:18837411; IEA
- DNAJC12: is active in, IBA | located in, IDA PMID:24122553; IEA
- DNAJC2: located in, IDA (existence overlaps mitotic M phase) PMID:8885239
- DNAJC21: is active in, IBA | located in, EXP PMID:27346687; IEA
- DNAJC3: located in, TAS PMID:8666242; IEA
- DNAJC7: located in, EXP PMID:11573955; IDA PMID:12853476; IEA
- DNAJC9: is active in, IBA | located in, IDA (existence overlaps response to heat) PMID:17182002; IEA
- DNALI1: located in, IDA PMID:19944400; EXP PMID:36792588; IEA
- DND1: is active in, IBA | located in, IDA PMID:18155131; IEA
- DNM1L: is active in, IBA | located in, IDA PMID:12618434; IDA PMID:21149567; IDA PMID:23349293; IMP PMID:28969390
- DNMBP: is active in, IBA | located in, EXP PMID:17015620; IEA
- DNMT3A: is active in, IBA | located in, IDA PMID:12138111; IEA
- DNPEP: is active in, IBA | located in, TAS PMID:9632644; IEA
- DNPH1: located in, IDA PMID:18726892; IEA
- DOCK1: is active in, IBA | located in, IDA PMID:17515907; TAS PMID:8661160; IEA
- DOCK10: located in, IDA PMID:18499258; IEA
- DOCK5: is active in, IBA | located in, EXP PMID:19004829; ISS; IEA
- DOCK8: located in, IDA PMID:28028151; IEA
- DPF2: located in, EXP PMID:28533407; IEA
- DPH1: located in, EXP PMID:10519411; IEA
- DPH3: located in, IDA PMID:14980502; IEA
- DPP8: is active in, IDA PMID:12534281 | located in, NAS PMID:11012666; EXP PMID:12662155; IEA
- DPPA3: located in, IDA PMID:21421998; IEA
- DRAM1: located in, IDA PMID:19895784
- DRAM2: located in, IDA PMID:19895784
- DRC9: is active in, IBA | located in, IDA PMID:24787902; IEA
- DRG1: is active in, IBA | located in, IDA PMID:19819225; IDA PMID:29915238; IEA
- DRG2 (developmentally regulated GTP binding protein 2): is active in, IBA | located in, IDA PMID:29915238; IEA
- DSG1: located in, IDA PMID:23524970; IDA PMID:28891468; IDA PMID:34368962; IEA
- DSG2: located in, IDA PMID:17559062; IDA PMID:27338829; IDA PMID:38375917; IEA
- DSG3: located in, IDA PMID:22796473; IDA PMID:31835537; IEA
- DSP: is active in, IBA | located in, IDA PMID:17475244; EXP PMID:25208567; IDA PMID:25225338; IDA PMID:28891468; 2 more
- DSPP: is active in, IBA | located in, IDA (part of osteocyte) PMID:11856645
- DST: is active in, IBA | located in, IDA PMID:11751855; IDA PMID:19932097
- DSTYK (dual serine/threonine and tyrosine protein kinase): is active in, IBA | located in, EXP PMID:17123648; IDA PMID:23862974; IEA
- DTD2: is active in, IBA | located in, NAS PMID:29410408; IEA
- DTNB: located in, IDA PMID:27223470; IEA
- DTWD2: located in, EXP PMID:31804502; IDA PMID:31804502; IEA
- DTX1: located in, TAS PMID:9590294; IEA
- DTX3: located in, IDA PMID:31854042; IEA
- DTX3L: located in, IDA PMID:16809771; EXP PMID:23230272; IDA PMID:24790097; IDA PMID:26479788; 1 more
- DTX4: is active in, IC PMID:27692986 | located in, IEA
- DUS1L: located in, IDA PMID:39354220; IEA
- DUS2: is active in, IBA | located in, EXP PMID:15994936; IEA
- DUSP1: is active in, IBA | located in, IDA PMID:7593328
- DUSP10 (dual specificity phosphatase 10): is active in, IBA | located in, IDA PMID:10391943; IEA
- DUSP12: located in, IDA PMID:10446167
- DUSP13A: located in, IDA PMID:15252030; IEA
- DUSP16: is active in, IBA | located in, IDA PMID:11489891; IEA
- DUSP18: is active in, IBA | located in, IDA PMID:12408986; IEA
- DUSP21: is active in, IBA | located in, IDA PMID:12408986; IEA
- DUSP22: located in, IDA PMID:20018849; EXP PMID:20553486; IEA
- DUSP26: is active in, IBA | located in, IDA PMID:15796912; IDA PMID:19043453; IEA
- DUSP29: is active in, IBA | located in, EXP PMID:17498703; ISS; IEA
- DUSP6: is active in, IBA | located in, IDA PMID:8670865; IDA PMID:9788880; IEA
- DUSP7: is active in, IBA | located in, EXP PMID:9788880; IEA
- DUSP9: is active in, IBA | located in, TAS PMID:9030581; IEA
- DUX4: located in, IDA PMID:26816005; IEA
- DUX4L9: located in, IDA PMID:26816005; EXP PMID:36882853; IEA
- DVL1: colocalizes with, IEA
- DVL2: located in, IDA PMID:23209302; IDA PMID:9192851; IEA
- DYM: located in, IDA PMID:21280149; IEA
- DYNC1I1: located in, IDA PMID:25540360; IEA
- DYNC1I2: located in, NAS PMID:8522607; ISS; IEA
- DYNC2I2: located in, EXP PMID:19521662; IDA PMID:25205765; IEA
- DYNC2LI1: located in, IDA PMID:26130459; IEA
- DYNLL1: located in, IDA PMID:15891768; IDA PMID:8628263
- DYRK1A: located in, IDA PMID:15694837; TAS PMID:24327345; ISS (part of neuron; part of neocortex; part of neuron; part of CA1 field of hippocampus)
- DYRK2: is active in, IBA | located in, IDA PMID:17349958; IDA PMID:18455992; TAS PMID:9748265; IEA
- DYRK3: is active in, IBA | located in, IDA PMID:23415227; EXP PMID:29973724; IEA
- DYRK4: is active in, IBA | located in, EXP PMID:21127067; IEA
- DZIP1: is active in, IBA | located in, IDA PMID:15081113; IEA
- DZIP3: is active in, IBA | located in, IDA PMID:12538761; IEA
- E2F4: located in, IDA PMID:17062573
- ECD (ecdysoneless cell cycle regulator): located in, EXP PMID:16849563; IDA PMID:19919181; EXP PMID:26711270; IEA
- ECRG4: located in, EXP PMID:21349154; IDA (part of choroid plexus epithelial cell) PMID:21349154; IEA
- ECSIT: is active in, IC PMID:25371197 | located in, IDA PMID:17344420; EXP PMID:25355951; IEA
- ECT2: located in, EXP PMID:10579713; EXP PMID:16236794; IDA PMID:16394104; IDA PMID:19617897; 2 more
- EDC4: located in, TAS PMID:9067524
- EDF1: located in, IDA PMID:10567391; IMP PMID:10567391; IEA
- EDN1: located in, IDA PMID:12379507
- EEA1 (early endosome antigen 1): located in, EXP PMID:7768953; IEA
- EEF1A1 (eukaryotic translation elongation factor 1 alpha 1): located in, IDA PMID:12426392; IDA PMID:17177976; IDA PMID:17980171; EXP PMID:19158340; 7 more
- EEF1A2: located in, IDA PMID:12426392; IEA
- EEF1AKMT2: is active in, IBA | located in, IDA PMID:25144183; IEA
- EEF1AKMT3: located in, IDA PMID:23349634; IDA PMID:28108655; IEA
- EEF1B2 (eukaryotic translation elongation factor 1 beta 2): located in, IDA PMID:12426392; IDA (part of foreskin fibroblast) PMID:8743958
- EEF1D: located in, IDA PMID:21597468; IDA (part of foreskin fibroblast) PMID:8743958
- EEF1E1: is active in, IBA | located in, NAS PMID:32644155; ISS; IEA
- EEF1G: is active in, IBA | located in, IDA PMID:25468996; IDA (part of foreskin fibroblast) PMID:8743958
- EEF2: located in, IDA PMID:25064856; IEA
- EEF2K (eukaryotic elongation factor 2 kinase): located in, TAS PMID:9144159
- EEF2KMT: located in, IDA PMID:23349634; IEA
- EFS: is active in, IBA | located in, TAS PMID:9349509
- EGFR: located in, IDA PMID:12435727; IDA PMID:22298428; IDA PMID:7588596
- EGLN1 (egl-9 family hypoxia inducible factor 1): is active in, IBA | located in, IDA PMID:12615973; EXP PMID:19339211; EXP PMID:19631610; IEA
- EGLN3: is active in, IBA | located in, IDA PMID:12615973; IEA
- EGR1: located in, IDA PMID:19057511; IDA PMID:20363028; ISS; IEA

GO term: cytoplasm
The contents of a cell excluding the plasma membrane and nucleus, but including other subcellular structures.
Identifier: GO:0005737
Parent terms: is a cellular anatomical structure; part of intracellular anatomical structure
Child terms with annotated genes: cytoplasmic ubiquitin ligase complex (13); protein phosphatase type 1 complex (23); cytoplasmic exosome (RNase complex) (14); cytoplasmic cyclin-dependent protein kinase holoenzyme complex (2); phagophore assembly site (36); polkadots (2); mitochondrion (1761); vacuole (912); endoplasmic reticulum (2141); endoplasmic reticulum-Golgi intermediate compartment (140); Golgi apparatus (1578); cytosol (5163); eukaryotic translation initiation factor 2 complex (5); eukaryotic translation initiation factor 2B complex (5); eukaryotic translation initiation factor 3 complex (16); eukaryotic translation elongation factor 1 complex (5); nascent polypeptide-associated complex (5); cytoplasmic microtubule (121); neurofilament (12); cell cortex (325); acetolactate synthase complex (1); phosphorylase kinase complex (5); protein farnesyltransferase complex (2); Rab-protein geranylgeranyltransferase complex (4); phenylalanine-tRNA ligase complex (2); eukaryotic translation initiation factor 4F complex (13); sarcoplasm (87); glutamate-cysteine ligase complex (2); translation release factor complex (3); membrane coat (96); SNARE complex (46); SCAR complex (11); PAN complex (2); cytoplasmic vesicle (2624); N-terminal protein acetyltransferase complex (10); G-protein beta/gamma-subunit complex (2); mitochondrial cloud (1); Atg12-Atg5-Atg16 complex (6); proteasome storage granule (19); methylosome (14); pICln-Sm protein complex (6); SMN-Sm protein complex (18); Scrib-APC-beta-catenin complex (2); keratohyalin granule (4); cytoplasmic ribonucleoprotein granule (249); UFD1-NPL4 complex (2); microbody (149); glycogen granule (4); RAVE complex (4); contractile muscle fiber (251); multi-eIF complex (2); translation initiation ternary complex (1); tricarboxylic acid cycle heteromeric enzyme complex (14); electron transfer flavoprotein complex (2); pyruvate dehydrogenase (lipoamide) phosphatase complex (2); perinuclear region of cytoplasm (754); signal recognition particle (162); Ski complex (3); germ plasm (28); phagophore (3)
